Relations of Homo sapiens CRMA in curated interaction databases, through Pathway Commons

CRMA interacts with FBXO7 (BioGRID) [PMID 27503909].